# dephosphorylation

Organism: Bos taurus
Source: Gene Ontology annotations
Aspect: biological process
Evidence codes: ISS sequence or structural similarity; TAS traceable author statement

The process of removing one or more phosphoric (ester or anhydride) residues from a molecule.

Genes annotated directly (4):
- ALPI (alkaline phosphatase, intestinal): involved in, ISS
- PDP1 (pyruvate dehydrogenase phosphatase catalytic subunit 1): involved in, TAS PMID:11842080
- PPP3CA (protein phosphatase 3 catalytic subunit alpha): involved in, TAS PMID:2556704
- DUSP18 (dual specificity phosphatase 18): involved in, ISS

Further genes annotated to more specific terms (53):
BPNT1, BPNT2, DUSP29, FIG4, IMPA1, IMPA2, INPP1, INPP5A, INPP5B, INPP5D, INPP5E, INPP5F, INPP5J, INPP5K, INPPL1, LOC101905992, LOC521746, MTM1, MTMR1, MTMR2, MTMR3, MTMR4, MTMR6, MTMR7, MTMR8,
MTMR9, OCRL, PDXP, PIP4P1, PIP4P2, PLPP1, PLPP2, PLPP3, PLPP4, PLPP5, PLPP6, PLPPR1, PLPPR2, PLPPR4, PLPPR5, PPM1A, PPM1B, PPP1CA, PPP1CB, PPP1CC, PPP2CA, PTEN, PTPN22, PTPRF, SACM1L,
SGPP2, SYNJ1, SYNJ2

Identifier: GO:0016311
Parent terms: is a phosphate-containing compound metabolic process
Child terms with annotated genes: protein dephosphorylation (12); phosphoanandamide dephosphorylation (1); phospholipid dephosphorylation (43)
